Organism: Bos taurus
Source: Gene Ontology annotations
Aspect: biological process
Evidence codes: IEA electronic annotation

Genes annotated directly (1):
- PLA2G3 (phospholipase A2 group III): involved in, IEA

GO term: positive regulation of mast cell differentiation
Any process that increases the rate, frequency or extent of mast cell differentiation, the process in which a relatively unspecialized myeloid precursor cell acquires the specialized features of a mast cell. A mast cell is a cell that is found in almost all tissues containing numerous basophilic granules and capable of releasing large amounts of histamine and heparin upon activation.
Identifier: GO:0060376
Parent terms: is a positive regulation of myeloid leukocyte differentiation; is a regulation of mast cell differentiation
Regulates: positively regulates mast cell differentiation
